# Csrnp2

Organism: Mus musculus
Source: miEAA, miRTarBase mature

microRNAs (10):
mmu-let-7b-5p, mmu-miR-1843b-5p, mmu-miR-301b-3p, mmu-miR-3060-3p, mmu-miR-324-3p, mmu-miR-376c-3p, mmu-miR-3970, mmu-miR-5135, mmu-miR-764-3p, mmu-miR-9-5p
